# cholangiocyte proliferation

Organism: Mus musculus
Source: Gene Ontology annotations
Aspect: biological process
Evidence codes: IDA direct assay; IMP mutant phenotype

The multiplication or reproduction of cholangiocytes, resulting in the expansion of the cholangiocyte population. A cholangiocyte is an epithelial cell that is part of the bile duct. Cholangiocytes contribute to bile secretion via net release of bicarbonate and water.

Genes annotated directly (2):
- Mki67 (antigen identified by monoclonal antibody Ki 67): acts upstream of or within, IDA PMID:25446530
- Notch2 (notch 2): acts upstream of or within, IMP PMID:25446530

Identifier: GO:1990705
Synonyms: hepatoblast proliferation
Parent terms: is a epithelial cell proliferation
